Organism: Homo sapiens
Source: miEAA, miRWalk GO mature

microRNAs (150):
hsa-let-7a-5p, hsa-let-7b-5p, hsa-let-7d-5p, hsa-let-7e-5p, hsa-let-7f-5p, hsa-let-7g-5p, hsa-let-7i, hsa-let-7i-5p, hsa-miR-1-3p, hsa-miR-100-5p, hsa-miR-101-3p, hsa-miR-103a-3p, hsa-miR-105-5p, hsa-miR-106b-3p, hsa-miR-106b-5p, hsa-miR-10a-5p, hsa-miR-10b-5p, hsa-miR-122-5p, hsa-miR-1224-3p, hsa-miR-1226-3p, hsa-miR-1228-3p, hsa-miR-124-3p, hsa-miR-125a-5p, hsa-miR-125b-5p, hsa-miR-126-3p,
hsa-miR-126-5p, hsa-miR-1260b, hsa-miR-127-3p, hsa-miR-128-3p, hsa-miR-129-5p, hsa-miR-1296-5p, hsa-miR-1301-3p, hsa-miR-130b-3p, hsa-miR-132-3p, hsa-miR-133a-3p, hsa-miR-133b, hsa-miR-138-5p, hsa-miR-139-5p, hsa-miR-141-3p, hsa-miR-144-3p, hsa-miR-145-5p, hsa-miR-146a-5p, hsa-miR-148b-3p, hsa-miR-149-5p, hsa-miR-150-5p, hsa-miR-152-3p, hsa-miR-155-5p, hsa-miR-15a-5p, hsa-miR-16-5p, hsa-miR-17-5p,
hsa-miR-181a-5p, hsa-miR-181b-5p, hsa-miR-181c-5p, hsa-miR-182-5p, hsa-miR-183-5p, hsa-miR-186-5p, hsa-miR-18a-3p, hsa-miR-18a-5p, hsa-miR-191-5p, hsa-miR-192-5p, hsa-miR-193b-3p, hsa-miR-194-5p, hsa-miR-195-5p, hsa-miR-196a-5p, hsa-miR-196b-5p, hsa-miR-197-3p, hsa-miR-199a-5p, hsa-miR-19a-3p, hsa-miR-19b-3p, hsa-miR-200a-3p, hsa-miR-200b-3p, hsa-miR-200c-3p, hsa-miR-204-5p, hsa-miR-205-5p, hsa-miR-208a-3p,
hsa-miR-20a-5p, hsa-miR-21-5p, hsa-miR-211-5p, hsa-miR-214-3p, hsa-miR-215-5p, hsa-miR-221-3p, hsa-miR-222-3p, hsa-miR-223-3p, hsa-miR-23a-3p, hsa-miR-23b-3p, hsa-miR-24-3p, hsa-miR-25-3p, hsa-miR-26a-5p, hsa-miR-26b-5p, hsa-miR-27b-3p, hsa-miR-28-5p, hsa-miR-296-3p, hsa-miR-296-5p, hsa-miR-29a-3p, hsa-miR-301a-3p, hsa-miR-30a-3p, hsa-miR-30a-5p, hsa-miR-30b-5p, hsa-miR-30c-5p, hsa-miR-31-5p,
hsa-miR-320a-3p, hsa-miR-324-3p, hsa-miR-324-5p, hsa-miR-326, hsa-miR-330-5p, hsa-miR-331-3p, hsa-miR-335-5p, hsa-miR-33a-3p, hsa-miR-33a-5p, hsa-miR-346, hsa-miR-34a-5p, hsa-miR-34b-3p, hsa-miR-34c-5p, hsa-miR-361-5p, hsa-miR-373-3p, hsa-miR-374b-5p, hsa-miR-375-3p, hsa-miR-376a-3p, hsa-miR-376c-3p, hsa-miR-378a-5p, hsa-miR-383-5p, hsa-miR-421, hsa-miR-423-3p, hsa-miR-423-5p, hsa-miR-429,
hsa-miR-449a, hsa-miR-454-5p, hsa-miR-455-3p, hsa-miR-484, hsa-miR-497-5p, hsa-miR-513a-5p, hsa-miR-520h, hsa-miR-615-3p, hsa-miR-625-3p, hsa-miR-652-3p, hsa-miR-661, hsa-miR-7-5p, hsa-miR-744-3p, hsa-miR-744-5p, hsa-miR-877-3p, hsa-miR-9-5p, hsa-miR-92a-3p, hsa-miR-92b-3p, hsa-miR-93-3p, hsa-miR-93-5p, hsa-miR-935, hsa-miR-940, hsa-miR-941, hsa-miR-98-5p, hsa-miR-99a-5p

microRNA set: GO0006955 immune response
